Abnormal Scapula Morphology MP:0000149
Mus musculus, Enrichr library MGI Mammalian Phenotype Level 4 2024

Set type: genes associated with a phenotype
Resource: http://www.informatics.jax.org/

Genes (23):
- Bmper (BMP-binding endothelial regulator)
- Cbfb (core binding factor beta)
- Cbx2 (chromobox 2)
- Col2a1 (collagen, type II, alpha 1)
- Cyp27b1 (cytochrome P450, family 27, subfamily b, polypeptide 1)
- Enpp1 (ectonucleotide pyrophosphatase/phosphodiesterase 1)
- Fgf10 (fibroblast growth factor 10)
- Fgfr2 (fibroblast growth factor receptor 2)
- Foxc1 (forkhead box C1)
- Hectd2 (HECT domain E3 ubiquitin protein ligase 2)
- Hoxb5 (homeobox B5)
- Lmna (lamin A)
- MORC2
- Pax1 (paired box 1)
- Pbx1 (pre B cell leukemia homeobox 1)
- Pdgfra (platelet derived growth factor receptor, alpha polypeptide)
- Sirt1 (sirtuin 1)
- Smpd3 (sphingomyelin phosphodiesterase 3, neutral)
- Sox9 (SRY (sex determining region Y)-box 9)
- Tbx15 (T-box 15)
- Tent5a (terminal nucleotidyltransferase 5A)
- Tram2 (translocating chain-associating membrane protein 2)
- Vps25 (vacuolar protein sorting 25)
